Phenotype: increased urine protein level
Species: Rattus norvegicus
Database: Rat Genome Database, Mammalian Phenotype annotations
Description: greater than the normal amount of proteins in the urine
Identifier: MP:0002962
Synonyms: increased protein excretion
Parent terms: is a abnormal urine protein level; is a increased protein level
Child terms with annotated genes: albuminuria (20); increased urine microalbumin level (2); increased urine microglobulin level (1)

Genes whose perturbation gives this phenotype (13):
- Actr3 (actin related protein 3): PMID:18064521
- Adamts16 (ADAM metallopeptidase with thrombospondin type 1 motif, 16): PMID:23185005
- Agtrap (angiotensin II receptor-associated protein): PMID:24006081
- Ccl2 (C-C motif chemokine ligand 2): PMID:41833640
- Ctns (cystinosin, lysosomal cystine transporter): PMID:35695380
- Lepr (leptin receptor): PMID:27465994; PMID:10901178
- Mthfr (methylenetetrahydrofolate reductase): PMID:24006081
- Ndufc2 (NADH:ubiquinone oxidoreductase subunit C2): PMID:26888427
- Nppb (natriuretic peptide B): PMID:26063669
- Plod1 (procollagen-lysine, 2-oxoglutarate 5-dioxygenase 1): PMID:24006081
- Rab38 (RAB38, member RAS oncogene family): PMID:23291471
- Resp18 (regulated endocrine-specific protein 18): PMID:29570433
- Tmem67 (transmembrane protein 67): PMID:11095650

Further genes annotated to more specific terms (19):
Syt2, Btg2, Lgr6, Gpr37l1, Etnk2, Sox13, Optc, Rnpep, Ptprv, Fmod, Plekha6, Chi3l1, Ren, Mybph, Nr4a1, Ipo9, Trpc6, Prelp, Chit1
